Superficial ulcer
Homo sapiens, DisGeNET, all sources

UMLS: C0333307
Class: Acquired Abnormality

Score 0.1 to 0.3 (2):
- HLA-DRB1 (major histocompatibility complex, class II, DR beta 1)
- TNF (tumor necrosis factor)

Score below 0.1, mostly text-mined (240):
CRP, IL17A, NBEAL1, PRTN3, TNFSF11, IL6, TNFRSF11B, PTPN22, IL1B, IL4, TP53, RBM45, ATM, CRYGD, HIF1A, IL1A, MBL2, MMP1, TERT, GDF15, PADI4, SMUG1, ASF1A, NCOA5, BTF3P11,
CD44, COL17A1, COMP, CTSK, DMD, ESR1, IL4R, IL10, CD46, MMP3, MMP9, MMP13, NFATC1, SPP1, STAT3, TERF2, TGFB1, TIMP1, TNFRSF11A, ADIPOQ, TBPL1, ATP2C1, RMC1, SLC40A1, UBXN11,
MIR145, MIR146A, ABCA4, ABO, ABR, ACR, ADAM8, AHR, AIF1, APOE, ABCC6, AREG, ARSD, ATP6V1C1, ATR, BRCA1, TSPO, CAPG, CASP8, CD19, CD68, CDKN2A, CEBPD, CHRM3, CNN2,
CPB1, CLDN7, CSF1, CTLA4, CTSB, CUX1, CYLD, DPP4, DSG3, EGF, EMP1, ENO1, F2RL1, FOXC1, GNA12, GNAQ, GZMA, H2AX, HLA-B, HLA-DMB, HLA-DPB1, HLA-DQA1, HLA-DRB5, HPT, HPX,
HSP90AA1, HSPD1, IFNG, IFNGR1, IFNGR2, IGF1, CCN1, IKBKB, IL1RN, IL2RB, IL7, CXCL8, CXCL10, IRAK1, IRF5, ITGA2, JAK2, KIR3DS1, LRP5, MAG, MMP2, MMP8, MMP14, MPG, MT-CO2,
MTX1, MMUT, MYO9B, NFKB2, NOTCH1, OAS3, ODF1, OMP, OSM, PAK3, PCYT1A, PHEX, PIK3CA, POLG, PPIA, MAPK3, PTGS2, RAD51B, RAG2, S100A8, S100A9, CCL3, CCL8, CCL21, SH3BP2,
PMEL, SLC22A4, SMARCA2, SMARCA4, SOX5, SPARC, SRI, STATH, SYK, PRDX2, TGFBI, THBS1, THBS2, TLR2, TPI1, TPO, TRAF1, VCAM1, VDR, VEGFA, VIM, BEST1, XRCC1, ARHGEF5, CSRP3,
SLC7A5, TNFRSF25, URI1, SPHK1, TIMELESS, CLDN1, EXO1, IL32, NOS1AP, SART3, TNFSF15, CITED2, CXCL13, POSTN, GADD45G, WIF1, CRIPTOP6, DKK1, TPX2, SMCHD1, CLEC5A, IL36RN, HAVCR1, NOX1, SND1,
IL17B, FOXP3, CLEC1B, IL23A, RTEL1, IL17D, IMPACT, MYDGF, TWNK, PRDM9, SLC24A3, SRGAP1, SEMA6A, NOD2, EFL1, ASCC2, TIMD4, IL34, DSG4, IL23R, COMMD1, CMC1, IL27, IFNL1, ADGRE4P,
DNAAF19, CRIP3, MIR18A, MIR182, MIR21, MIR223, MIR23A, MIR29A, MIR99B, CCR2, TRAP, MIR3667, PARTICL, MTCO2P12, LINC02605
